# betadefensins

Organism: Homo sapiens
Source: Harmonizome dataset GeneRIF Biological Term Annotations
Set type: biological term
Association: gene-biological term associations from literature-supported statements describing functions of genes
Measurement: association by literature curation

Genes (15):
- NFKB1 (nuclear factor kappa B subunit 1)
- HIF1A (hypoxia inducible factor 1 subunit alpha)
- CAMP (cathelicidin antimicrobial peptide)
- SPAG11B (sperm associated antigen 11B)
- DEFB103B (defensin beta 103B)
- DEFB4A (defensin beta 4A)
- C4A (complement C4A (Chido/Rodgers blood group))
- S100A7 (S100 calcium binding protein A7)
- CCL20 (C-C motif chemokine ligand 20)
- FCGR3B (Fc gamma receptor IIIb)
- IL31 (interleukin 31)
- CCL3L1 (C-C motif chemokine ligand 3 like 1)
- NLRP2 (NLR family pyrin domain containing 2)
- TLR2 (toll like receptor 2)
- DEFB1 (defensin beta 1)
